# diacylglyceride transfer activity

Organism: Gallus gallus
Source: Gene Ontology annotations
Aspect: molecular function
Evidence codes: IEA electronic annotation

Directly binding to diacylglyceride and delivering it either to an acceptor molecule or to a specific location.

Genes annotated directly (1):
- PLTP (phospholipid transfer protein): enables, IEA

Identifier: GO:0140337
Synonyms: diacylglyceride carrier activity
Parent terms: is a lipid transfer activity
